purine ribonucleoside triphosphate binding
Caenorhabditis elegans, Gene Ontology annotations

Binding to a purine ribonucleoside triphosphate, a compound consisting of a purine base linked to a ribose sugar esterified with triphosphate on the sugar.

Identifier: GO:0035639
Parent terms: is a nucleoside phosphate binding
Child terms with annotated genes: ATP binding (847); GTP binding (159)
Aspect: molecular function
Further genes annotated only to more specific terms: 1001
Evidence codes: IEA electronic annotation

Genes annotated directly (2):
- drn-1 (GTP-binding protein drn-1): enables, IEA
- ZK524.4 (SNF-related serine/threonine-protein kinase): enables, IEA
